htlv-1 infection
Homo sapiens, Harmonizome dataset GAD Gene-Disease Associations

disease cluster belonging to disease group infection (Genetic Association Database)

Set type: disease
Association: gene-disease associations curated from genetic association studies
Measurement: genetic association by data aggregation from genome-wide association and other genetic association studies

Genes (10):
- CCL2 (C-C motif chemokine ligand 2)
- IL10 (interleukin 10)
- IL1B (interleukin 1 beta)
- IL6 (interleukin 6)
- LTA (lymphotoxin alpha)
- MBL2 (mannose binding lectin 2)
- PRF1 (perforin 1)
- TNF (tumor necrosis factor)
- TNFRSF1A (TNF receptor superfamily member 1A)
- TNFRSF1B (TNF receptor superfamily member 1B)
